HSD3B2
Homo sapiens, Harmonizome dataset Pathway Commons Protein-Protein Interactions

hydroxy-delta-5-steroid dehydrogenase, 3 beta- and steroid delta-isomerase 2. The protein encoded by this gene is a bifunctional enzyme that catalyzes the oxidative conversion of delta(5)-ene-3-beta-hydroxy steroid, and the oxidative conversion of ketosteroids. It plays a crucial role in the biosynthesis of all classes of hormonal steroids. This gene is predominantly expressed in the adrenals and the gonads. Mutations in this gene are associated with 3-beta-hydroxysteroid dehydrogenase, type II, deficiency. Alternatively spliced transcript variants have been found for this gene. [provided by RefSeq, Oct 2009] (NCBI Entrez Gene Database, 3284)

Link: http://www.ncbi.nlm.nih.gov/gene/3284
Set type: interacting protein
Association: protein-protein associations from low-throughput or high-throughput protein-protein interaction data
Measurement: association by data aggregation

Genes (1):
- ATP4A (ATPase H+/K+ transporting subunit alpha)
